Organism: Homo sapiens
Source: Enrichr library Elsevier Pathway Collection
Set type: genes taking part in a curated pathway
Resource: http://www.transgene.ru/disease-pathways/

Genes (75):
- KCNN3 (potassium calcium-activated channel subfamily N member 3)
- CDC42 (cell division cycle 42)
- SRC (SRC proto-oncogene, non-receptor tyrosine kinase)
- RAB8A (RAB8A, member RAS oncogene family)
- AKAP9 (A-kinase anchoring protein 9)
- VAMP7 (vesicle associated membrane protein 7)
- DNM2 (dynamin 2)
- PDGFRB (platelet derived growth factor receptor beta)
- PLA2G6 (phospholipase A2 group VI)
- PIK3CA (phosphatidylinositol-4,5-bisphosphate 3-kinase catalytic subunit alpha)
- IFT20 (intraflagellar transport 20)
- ERBB2 (erb-b2 receptor tyrosine kinase 2)
- AQP1 (aquaporin 1 (Colton blood group))
- TGFB1 (transforming growth factor beta 1)
- PDGFRA (platelet derived growth factor receptor alpha)
- RHOA (ras homolog family member A)
- WASL (WASP like actin nucleation promoting factor)
- SH3PXD2B (SH3 and PX domains 2B)
- MMP14 (matrix metallopeptidase 14)
- GOLGA2 (golgin A2)
- FSCN1 (fascin actin-bundling protein 1)
- TGFB2 (transforming growth factor beta 2)
- SYNJ2 (synaptojanin 2)
- VAV1 (vav guanine nucleotide exchange factor 1)
- ABL1 (ABL proto-oncogene 1, non-receptor tyrosine kinase)
- IQGAP1 (IQ motif containing GTPase activating protein 1)
- SLC5A1 (solute carrier family 5 member 1)
- EXOC8 (exocyst complex component 8)
- ARF6 (ARF GTPase 6)
- ROR2 (ROR family WNT receptor 2)
- NCK2 (NCK adaptor protein 2)
- SH3PXD2A (SH3 and PX domains 2A)
- WIPF1 (WAS/WASL interacting protein family member 1)
- PRKCA (protein kinase C alpha)
- MMP9 (matrix metallopeptidase 9)
- ARHGEF7 (Rho guanine nucleotide exchange factor 7)
- DIAPH3 (diaphanous related formin 3)
- PTK2B (protein tyrosine kinase 2 beta)
- PIK3R1 (phosphoinositide-3-kinase regulatory subunit 1)
- FNBP1L (formin binding protein 1 like)
- GRB2 (growth factor receptor bound protein 2)
- AFAP1 (actin filament associated protein 1)
- WNT5A (Wnt family member 5A)
- ORAI1 (ORAI calcium release-activated calcium modulator 1)
- ITGB1 (integrin subunit beta 1)
- CAPN2 (calpain 2)
- EGF (epidermal growth factor)
- ADAM12 (ADAM metallopeptidase domain 12)
- AKT1 (AKT serine/threonine kinase 1)
- HBEGF (heparin binding EGF like growth factor)
- PFN1 (profilin 1)
- EGFR (epidermal growth factor receptor)
- TRIP10 (thyroid hormone receptor interactor 10)
- RAB40B (RAB40B, member RAS oncogene family)
- PAK1 (p21 (RAC1) activated kinase 1)
- CFL1 (cofilin 1)
- INPPL1 (inositol polyphosphate phosphatase like 1)
- ASAP1 (ArfGAP with SH3 domain, ankyrin repeat and PH domain 1)
- VASP (vasodilator stimulated phosphoprotein)
- MMP2 (matrix metallopeptidase 2)
- EPB41L5 (erythrocyte membrane protein band 4.1 like 5)
- TGFBR2 (transforming growth factor beta receptor 2)
- FGD1 (FYVE, RhoGEF and PH domain containing 1)
- NCK1 (NCK adaptor protein 1)
- TGFBR1 (transforming growth factor beta receptor 1)
- TGFB3 (transforming growth factor beta 3)
- IQSEC1 (IQ motif and Sec7 domain ArfGEF 1)
- PXN (paxillin)
- STIM1 (stromal interaction molecule 1)
- PDPK1 (3-phosphoinositide dependent protein kinase 1)
- PDGFA (platelet derived growth factor subunit A)
- BSG (basigin (Ok blood group))
- ABL2 (ABL proto-oncogene 2, non-receptor tyrosine kinase)
- EXOC1 (exocyst complex component 1)
- CTTN (cortactin)

Set: Invadopodia Formation in Cancer Cells
